Gene list: Transcriptional regulation of pluripotent stem cells
Species: Homo sapiens
Database: Harmonizome dataset Reactome Pathways
Link: http://www.reactome.org/PathwayBrowser/#/R-HSA-452723
Set type: pathway
Association: protein-pathway associations from curated pathways
Measurement: association by literature curation

Genes (40):
FGF2, PBX1, POLR2J, HHEX, POLR2L, POLR2B, HIF3A, SMAD4, NR6A1, SALL4, PRDM14, STAT3, CDX2, EPAS1, POLR2G, NANOG, POLR2A, POLR2F, POLR2D, KLF4, GATA6, POLR2H, SOX2, NR5A1, DKK1,
POLR2K, GSC, TSC22D1, FOXD3, EOMES, ZSCAN10, POU5F1, POLR2C, ZIC3, POLR2I, POLR2E, CRIPTO, SMAD2, LIN28A, EPHA1
